Disease: Endotoxic shock
Species: Homo sapiens
Database: DisGeNET, all sources
UMLS: C0036981
Class: Pathologic Function

Score 0.3 or more (6):
AQP1 C5AR1 GC HLA-DRA NOS2 TNF
